Organism: Canis lupus familiaris
Source: Gene Ontology annotations
Aspect: biological process
Evidence codes: IBA biological aspect of ancestor; IEA electronic annotation; ISS sequence or structural similarity

Genes annotated directly (4):
- CSF3 (colony stimulating factor 3): involved in, IBA
- IL33 (interleukin 33): involved in, ISS
- UCP2 (uncoupling protein 2): involved in, IEA; ISS
- VEGFA (vascular endothelial growth factor A): involved in, ISS

Genes annotated directly: involved in, IEA (7):
- GATA3 (GATA binding protein 3)
- ARID3C (AT-rich interaction domain 3C)
- IFNG (interferon gamma)
- CD4 (CD4 molecule)
- IL15 (interleukin 15)
- BMP4 (bone morphogenetic protein 4)
- CSF2 (colony stimulating factor 2)

Further genes annotated to more specific terms (4):
QKI, NRROS, VPS54, NR3C1

GO term: macrophage differentiation
The process in which a relatively unspecialized monocyte acquires the specialized features of a macrophage.
Identifier: GO:0030225
Synonyms: macrophage cell differentiation
Parent terms: is a myeloid leukocyte differentiation; is a mononuclear cell differentiation
Child terms with annotated genes: microglia differentiation (4)
